TAF5L (TATA-box binding protein associated factor 5 like)
Homo sapiens, TransmiR v3, ChIP-seq

Level 1: binding at a predicted promoter (10):
- hsa-mir-10396a
- hsa-mir-12136
- hsa-mir-1234
- hsa-mir-26b
- hsa-mir-3648-2
- hsa-mir-3928
- hsa-mir-4660
- hsa-mir-6505
- hsa-mir-6736
- hsa-mir-8075

Level 2: binding at a promoter supported by high-throughput data (19):
hsa-mir-3679 hsa-mir-6849 hsa-mir-1288 hsa-mir-4295 hsa-mir-6726 hsa-mir-7976 hsa-mir-6847 hsa-mir-3121 hsa-mir-6806 hsa-mir-6878 hsa-mir-5094 hsa-mir-5697 hsa-mir-6825 hsa-mir-6877 hsa-mir-5009 hsa-mir-632 hsa-mir-5001 hsa-mir-4485 hsa-mir-939
